Transcription factor: Smad7 (SMAD family member 7)
Species: Mus musculus
Database: TransmiR v3, ChIP-seq

Level 1: binding at a predicted promoter (6):
mmu-mir-101c, mmu-mir-3471-1, mmu-mir-7029, mmu-mir-7227, mmu-mir-743a, mmu-mir-743b

Level 2: binding at a promoter supported by high-throughput data (5):
mmu-mir-682, mmu-mir-6898, mmu-mir-692-2, mmu-mir-692-3, mmu-mir-6958
